# sickle cell disease and related diseases

Organism: Homo sapiens
Source: GenCC gene-disease validity submissions

Genes (1):
- HBB (hemoglobin subunit beta): definitive (autosomal recessive, ClinGen) PMID:2296310 PMID:8112743

Identifier: MONDO:0017146
